Organism: Rattus norvegicus
Source: Gene Ontology annotations
Aspect: molecular function
Evidence codes: EXP inferred from experiment; IBA biological aspect of ancestor; IEA electronic annotation; ISO sequence orthology; ISS sequence or structural similarity

Genes annotated directly (1):
- Fdft1 (farnesyl diphosphate farnesyl transferase 1): enables, EXP PMID:9575210; IEA; ISS; IBA; 1 more

GO term: squalene synthase [NAD(P)H] activity
Catalysis of the reaction: 2 (2E,6E)-farnesyl diphosphate + H+ + NAD(P)H = 2 diphosphate + NAD(P)+ + squalene.
Identifier: GO:0051996
Synonyms: presqualene synthase activity; presqualene-diphosphate synthase activity; squalene synthase activity
Parent terms: is a prenyltransferase activity
